dihydrolipoyl dehydrogenase (NADH) activity
Candida tropicalis MYA-3404, Gene Ontology annotations

Catalysis of the reaction: N(6)-[(R)-dihydrolipoyl]-L-lysyl-[protein] + NAD+ = N(6)-[(R)-lipoyl]-L-lysyl-[protein] + NADH + H+.

Identifier: GO:0004148
Parent terms: is a oxidoreductase activity, acting on a sulfur group of donors, NAD(P) as acceptor
Aspect: molecular function
Evidence codes: IEA electronic annotation

Genes annotated directly (1):
- LPD1 (dihydrolipoyl dehydrogenase): enables, IEA
